# GOCC_ATPASE_COMPLEX

Organism: Mus musculus
Source: MSigDB 2026.2.Mm, GO cellular component

ATPase complex

Members (144):
Actb Actl6a Actl6b Actr5 Actr6 Actr8 Afg2a Afg2b Airim Amfr Anp32e Arid1a Arid1b Arid2 Atp6ap1 Atp6ap1l Atp6ap2 Atp6v0a1 Atp6v0a2 Atp6v0a4 Atp6v0b Atp6v0c Atp6v0d1 Atp6v0d2 Atp6v0e
Atp6v0e2 Atp6v1a Atp6v1b1 Atp6v1b2 Atp6v1c1 Atp6v1c2 Atp6v1d Atp6v1e1 Atp6v1e2 Atp6v1f Atp6v1g1 Atp6v1g2 Atp6v1g3 Atp6v1h Bacc1 Baz1a Baz1b Baz2a Bcl11a Bcl11b Bcl7a Bcl7b Bcl7c Bicra Bicral
Bptf Brd7 Brd8 Brd9 Ccdc115 Cdk2ap1 Cdk2ap2 Cecr2 Cfdp1 Chd3 Chd4 Chd5 Chrac1 Cinp Ddx21 Dek Derl1 Dmap1 Dpf1 Dpf2 Dpf3 Ep400 Ercc6 Faf1 Gatad2a
Gatad2b Gon4l Hdac1 Hdac2 Hmgxb4 Ing3 Ino80 Ino80b Ino80c Ino80d Ino80e Kat5 Luzp1 Mbd2 Mbd3 Mcrs1 Mta1 Mta2 Mta3 Mybbp1a Myo1c Myod1 Nfrkb Nsfl1c Pbrm1
Pex1 Pex26 Pex6 Phf10 Plaa Pole3 Ptpa Rbbp4 Rbbp7 Rnasek Rsf1 Ruvbl1 Ruvbl2 Sall1 Sf3b1 Smarca1 Smarca2 Smarca4 Smarca5 Smarcb1 Smarcc1 Smarcc2 Smarcd1 Smarcd2 Smarcd3
Smarce1 Spaar Srcap Ss18 Ss18l1 Tcirg1 Tfpt Tmem199 Trrap Ubxn2a Ubxn2b Ubxn6 Uchl5 Vcp Vps4a Vps4b Vps72 Yy1 Znhit1

Exact source: GO:1904949
